# Amygdala

Organism: Homo sapiens
Source: miEAA, miRWalk Organs mature

microRNAs (1):
- hsa-miR-183-5p
